myometrium
Homo sapiens, Harmonizome dataset TISSUES Curated Tissue Protein Expression Evidence Scores

The smooth muscle coat of the uterus, which forms the main mass of the organ. (BRENDA Tissue and Enzyme Source Ontology, BTO_0000907)

Set type: tissue
Association: protein-tissue associations by integrating evidence from manual literature curation
Measurement: association by literature curation

Genes (10):
- RYR3 (ryanodine receptor 3)
- RYR1 (ryanodine receptor 1)
- KCNMA1 (potassium calcium-activated channel subfamily M alpha 1)
- KCNN2 (potassium calcium-activated channel subfamily N member 2)
- KCNMB1 (potassium calcium-activated channel subfamily M regulatory beta subunit 1)
- GNAO1 (G protein subunit alpha o1)
- ATF2 (activating transcription factor 2)
- RYR2 (ryanodine receptor 2)
- KCNN4 (potassium calcium-activated channel subfamily N member 4)
- MAFF (MAF bZIP transcription factor F)
